LINC02612
Homo sapiens, Enrichr library lncHUB lncRNA Co-Expression

Set type: genes whose expression correlates most with the named gene across public RNA-seq samples
Resource: https://amp.pharm.mssm.edu/lnchub/

Genes (100):
- DAND5 (DAN domain BMP antagonist family member 5)
- SLC25A20 (solute carrier family 25 member 20)
- GYS2 (glycogen synthase 2)
- SRA1 (steroid receptor RNA activator 1)
- MT2A (metallothionein 2A)
- FATE1 (fetal and adult testis expressed 1)
- PEX3 (peroxisomal biogenesis factor 3)
- ALAS1 (5'-aminolevulinate synthase 1)
- INHA (inhibin subunit alpha)
- MRPL46 (mitochondrial ribosomal protein L46)
- F9 (coagulation factor IX)
- CLRN1 (clarin 1)
- CTH (cystathionine gamma-lyase)
- ETFDH (electron transfer flavoprotein dehydrogenase)
- CRADD (CARD and death domain containing adaptor protein)
- EBP (EBP cholestenol delta-isomerase)
- SIRT4 (sirtuin 4)
- HCRTR2 (hypocretin receptor 2)
- AS3MT (arsenite methyltransferase)
- GRAMD1B (GRAM domain containing 1B)
- PROZ (protein Z, vitamin K dependent plasma glycoprotein)
- TM7SF2 (transmembrane 7 superfamily member 2)
- SCARB1 (scavenger receptor class B member 1)
- MT1F (metallothionein 1F)
- MVK (mevalonate kinase)
- FDX1 (ferredoxin 1)
- C8A (complement C8 alpha chain)
- PEG3 (paternally expressed 3)
- NR1H4 (nuclear receptor subfamily 1 group H member 4)
- SERPINA10 (serpin family A member 10)
- MGST1 (microsomal glutathione S-transferase 1)
- GCKR (glucokinase regulator)
- CIMIP2B (ciliary microtubule inner protein 2B)
- DECR1 (2,4-dienoyl-CoA reductase 1)
- AOX1 (aldehyde oxidase 1)
- CYP11A1 (cytochrome P450 family 11 subfamily A member 1)
- AGRP (agouti related neuropeptide)
- RUNDC3B (RUN domain containing 3B)
- CA5A (carbonic anhydrase 5A)
- LONP1 (lon peptidase 1, mitochondrial)
- NUDT7 (nudix hydrolase 7)
- NR5A1 (nuclear receptor subfamily 5 group A member 1)
- POR (cytochrome p450 oxidoreductase)
- RMDN2 (regulator of microtubule dynamics 2)
- ADH1A (alcohol dehydrogenase 1A (class I), alpha polypeptide)
- SLC8B1 (solute carrier family 8 member B1)
- TEX56P (testis expressed 56, pseudogene)
- ASH2L (ASH2 like, histone lysine methyltransferase complex subunit)
- CYP8B1 (cytochrome P450 family 8 subfamily B member 1)
- HPD (4-hydroxyphenylpyruvate dioxygenase)
- SULT2A1 (sulfotransferase family 2A member 1)
- CYP17A1 (cytochrome P450 family 17 subfamily A member 1)
- FDXR (ferredoxin reductase)
- MGARP (mitochondria localized glutamic acid rich protein)
- GRPEL1 (GrpE like 1, mitochondrial)
- ADH4 (alcohol dehydrogenase 4 (class II), pi polypeptide)
- CPN2 (carboxypeptidase N subunit 2)
- UGT2B10 (UDP glucuronosyltransferase family 2 member B10)
- CCDC69 (coiled-coil domain containing 69)
- TMEM120A (transmembrane protein 120A)
- MSMO1 (methylsterol monooxygenase 1)
- SERPINA5 (serpin family A member 5)
- CPB2 (carboxypeptidase B2)
- MMAB (metabolism of cobalamin associated B)
- ABCB4 (ATP binding cassette subfamily B member 4)
- MYBPC3 (myosin binding protein C3)
- REEP6 (receptor accessory protein 6)
- STAR (steroidogenic acute regulatory protein)
- NDUFAF1 (NADH:ubiquinone oxidoreductase complex assembly factor 1)
- MIP (major intrinsic protein of lens fiber)
- PPIF (peptidylprolyl isomerase F)
- PGRMC1 (progesterone receptor membrane component 1)
- NDN (necdin, MAGE family member)
- TBXA2R (thromboxane A2 receptor)
- NGEF (neuronal guanine nucleotide exchange factor)
- NPTX2 (neuronal pentraxin 2)
- PORCN (porcupine O-acyltransferase)
- ITIH4 (inter-alpha-trypsin inhibitor heavy chain 4)
- PRKACA (protein kinase cAMP-activated catalytic subunit alpha)
- SLCO1B1 (solute carrier organic anion transporter family member 1B1)
- SIGLEC11 (sialic acid binding Ig like lectin 11)
- MAP3K15 (mitogen-activated protein kinase kinase kinase 15)
- DNAJC25 (DnaJ heat shock protein family (Hsp40) member C25)
- BCO2 (beta-carotene oxygenase 2)
- CLEC4M (C-type lectin domain family 4 member M)
- AADAC (arylacetamide deacetylase)
- HAO1 (hydroxyacid oxidase 1)
- HSD17B13 (hydroxysteroid 17-beta dehydrogenase 13)
- GSTA3 (glutathione S-transferase alpha 3)
- ZNF275 (zinc finger protein 275)
- AMHR2 (anti-Mullerian hormone receptor type 2)
- RGN (regucalcin)
- MT1E (metallothionein 1E)
- BORCS7-ASMT (BORCS7-ASMT readthrough (NMD candidate))
- MRAP (melanocortin 2 receptor accessory protein)
- CYP21A2 (cytochrome P450 family 21 subfamily A member 2)
- FNDC4 (fibronectin type III domain containing 4)
- MC2R (melanocortin 2 receptor)
- SAR1B (secretion associated Ras related GTPase 1B)
- AMDHD1 (amidohydrolase domain containing 1)
